# Diamond-Blackfan anemia 21

Organism: Rattus norvegicus
Source: Rat Genome Database disease ontology annotations
Evidence codes: ISO sequence orthology

A Diamond-Blackfan anemia that has material basis in homozygous or compound heterozygous mutations in the HEATR3 gene on chromosome 16q12.1.

Genes annotated directly (1):
- Heatr3 (HEAT repeat containing 3): ISO from OMIM; ISO from ClinVar PMID:25741868

Identifier: DOID:0061409
Synonyms: DBA21; Diamond-Blackfan Anemia 21
Parent terms: is a autosomal recessive disease; is a Diamond-Blackfan anemia
